Organism: Homo sapiens
Source: miEAA, miRWalk GO mature

microRNAs (10):
- hsa-miR-1229-3p
- hsa-miR-137-3p
- hsa-miR-155-5p
- hsa-miR-193b-3p
- hsa-miR-20a-5p
- hsa-miR-23b-3p
- hsa-miR-26b-5p
- hsa-miR-335-5p
- hsa-miR-500a-5p
- hsa-miR-744-5p

microRNA set: GO0032454 histone demethylase activity h3 k9 specific
